delayed eruption of teeth
Homo sapiens, Harmonizome dataset HPO Gene-Disease Associations

Delayed tooth eruption, which can be defined as tooth eruption more than 2 SD beyond the mean eruption age. (Human Phenotype Ontology, HP_0000684)

Link: http://compbio.charite.de/hpoweb/showterm?id=HP:0000684
Set type: phenotype
Association: gene-phenotype associations by mapping disease genes to disease phenotypes
Measurement: association by data aggregation

Genes (86):
ABCA5, ACP5, AMER1, ANTXR1, ATP6V0A2, BCOR, CCBE1, CCDC8, CHD7, CHST3, CLCN7, CTSK, CUL7, CYP27B1, DLX3, EDA, EDA2R, ERCC6, ERCC8, EVC, EVC2, FAM20A, FAT4, FGD1, FGF10,
FGF3, FGFR2, FGFR3, FLNA, GCM2, GDF5, GHR, GJA1, GJB2, GJB6, GNAS, HDAC8, IDS, IKBKG, IL11RA, KAT6B, KCNJ2, KCTD1, LIG4, LMNA, MMP2, MSX1, NAA10, NIPBL, NSUN2,
OBSL1, OCRL, PDE4D, PIK3R1, PORCN, PRKAR1A, PTCH1, PTHLH, RAD21, RECQL4, ROR2, RPS6KA3, RUNX2, SEC23A, SEMA3E, SH3PXD2B, SLC29A3, SLC39A13, SMARCB1, SMC1A, SMC3, SNX10, SP7, STAT3, SUOX,
TCIRG1, TGFB1, THRA, TNFSF11, TP63, TRPS1, UBR1, VDR, WNT5A, ZEB2, ZMPSTE24
